# Macrophage, Kidney, Corticotroph tumor

Organism: Homo sapiens
Source: CellMarker 2.0
Tissue: Kidney
Condition: Corticotroph tumor

Marker genes (6):
- APOE (apolipoprotein E): experiment (PMID 33773184)
- CD14 (CD14 molecule): experiment (PMID 33773184)
- C1QA (complement C1q A chain): experiment (PMID 33773184)
- CD68 (CD68 molecule): experiment (PMID 33773184)
- CD86 (CD86 molecule): experiment (PMID 33773184)
- FCGR3A (Fc gamma receptor IIIa): experiment (PMID 33773184)

Cell Ontology: CL:0000235
Papers: A human ACTH-secreting corticotroph tumoroid model: Novel Human ACTH-Secreting Tumor Cell in vitro Model. EBioMedicine 2021 (PMID 33773184)
